ocellar bristle
Drosophila melanogaster, FlyBase phenotype annotations (phenotypic class, or the anatomical structure affected)

Large bristle of the adult dorsal head, located immediately anterior to the lateral ocellus (Eichler et al., 2024). There is one of these on each side (Eichler et al., 2024).

Identifier: FBbt:00004128
Synonyms: Oc bristle; ocellar seta
Parent terms: is a adult head bristle; is a macrochaeta; part of ocellar triangle

Genes whose perturbation gives this phenotype (33):
- ac (achaete): ac<Hw-49c>; ac<3B> PMID:10207068
- Brd (Bearded): Brd<mut123+GYmut> PMID:9428421
- C15 (C15): C15<cll-dl92> PMID:15733670
- ci (cubitus interruptus): ci<Ce-2>
- ck (crinkled): ck<UAM21> PMID:12235290
- cni (cornichon): cni<1> PMID:16396907
- cora (coracle): cora<4> PMID:9843584; cora<15> PMID:9843584
- cpw (canopy wing): cpw<1>
- CtBP (C-terminal Binding Protein): CtBP<87De-10> (somatic clone - Minute background) PMID:20730908
- cutlet (cutlet): cutlet<unspecified> PMID:11161570
- dwg (deformed wings): dwg<7> PMID:4624778
- emc (extra macrochaetae): emc<D>
- Fas2 (Fasciclin 2): Fas2<EB112> PMID:7479828; Fas2<EB112> (somatic clone) PMID:7479828
- fs(1)M112 (female sterile (1) M112): fs(1)M112<2>; fs(1)M112<1>
- fu (fused): fu<1> PMID:8674424; fu<1> PMID:9093856; fu<15>
- Gp150 (Gp150): Gp150<k11107b> PMID:11867535
- H (Hairless): H<E31> PMID:12154126
- hh (hedgehog): hh<ts2> PMID:8674424; hh<ts2> (heat sensitive) PMID:10331974
- LanA (Laminin A): LanA<160> PMID:8223265; LanA<81L> PMID:8223265; LanA<25> PMID:8223265; 1 more
- lfl (little fly-like): lfl<2>
- N (Notch): N<Ax-16> (heat sensitive) PMID:4208024; N<spl-1> PMID:812766; N<Ax-J14>
- noc (no ocelli): noc<7> PMID:9175495; noc<TE35B>; noc<2> PMID:9175495
- oc (ocelliless): oc<2> PMID:8582270; oc<1> PMID:9520436; oc<otd-XD87> PMID:8582270; 5 more
- Oce (Ocellarless): Oce<1>
- ot (outheld): ot<1>
- ptc (patched): ptc<16> (somatic clone, increased number) PMID:14704176; ptc<Conf-1> PMID:11112325
- Sb (Stubble): Sb<1> PMID:12235290
- sbb (scribbler): sbb<Eal17> PMID:16624911
- sc (scute): sc<ms> PMID:10207068; sc<D1> PMID:10207068; sc<D1> PMID:9003324; 23 more
- sna (snail): sna<Sco>
- trx (trithorax): trx<E3> PMID:10224264; trx<Z16> PMID:10224264
- vn (vein): vn<ddd-3> PMID:10331974
- Zw10 (Zeste-white 10): Zw10<4> PMID:4631596; Zw10<5> PMID:4631596
